Gene set: oncogenic
Species: Homo sapiens
Database: Harmonizome dataset GeneRIF Biological Term Annotations
Set type: biological term
Association: gene-biological term associations from literature-supported statements describing functions of genes
Measurement: association by literature curation

Genes (821):
BRD2, HMGN5, ICAM1, AURKA, ZEB1, TMPRSS2, SIX1, AIM2, GRB10, MARK2, SKP2, CDK14, IGF2, MIR199A2, TPD52, HES1, VHL, EIF4E3, LIMK2, COPS5, MYCBP, ITGB3, TAX1BP3, ETV1, SH3GL2,
EEF2K, S100P, RALA, SPDEF, PRUNE2, AKT1, GSTP1, RIOK1, CNKSR1, ABCA1, LTB4R2, TTK, MRTFA, H19, SHH, CDKN2C, SKI, AXIN2, BOP1, TENT4B, PPM1D, ITGAV, PTPN2, HNRNPH1, JUND,
AKAP12, LATS1, SRSF1, MUC1, MEF2D, TCEA1, RECK, HOXA1, E2F1, MIR196A1, NANOG, EP300, RALGDS, ST7, TSG101, STK11, NTSR1, ZBTB17, CXCL8, CREBBP, STEAP1, MIR7-3, MAP2K6, GLI2, PTK6,
GPC3, MTA1, SLA, PCGF2, MED12, NF2, DDIT3, PARD6A, BCL11B, DDB1, NTRK1, RNH1, RAB32, EIF2S1, AKT1S1, RASA1, NUTM1, PARM1, COL1A1, TCF7, USP7, CSE1L, ARF6, KPNA2, HOXA9,
MIR203A, UCHL1, PLK1, OPCML, TIMP2, CD82, TRIM37, CCND2, PPP2R5E, TNFAIP8, WT1, AR, DNMT1, TNFRSF8, KLF17, RUNX2, IDH2, NKX2-2, CDH11, JAK2, ABL1, SFRP5, SOS1, XPO1, TGFB1,
AKT2, NUDCD1, STAT3, RBP2, DUSP6, SH3GL1, PTGS2, MARCKS, EIF4E, SLC2A3, KLK6, CD99, KLF4, HIPK2, POU5F1, EWSR1, MTOR, NOL3, IL6, STAT1, TDP2, RUNX1T1, CXCL10, BCL2L1, HMGA2,
MEN1, PLK2, CDH1, MDFI, AXL, MIR30A, NRAS, CASP2, SNAI1, JAG1, SDC2, UBE2F, DTL, NBN, BIN1, MIR21, PAEP, XIAP, TLX3, ADM, ZNF420, CD274, HGF, IGFBP7, PHF1,
PTEN, PSMB1, MAP2K2, RELB, FGFR2, BAG1, CLIC4, MIR1-1, FGFR3, PTPN6, TSPY1, MIR135B, RPS6KB1, EPC1, FGFR1, ATG5, PIK3CA, SDC1, CDK5, FASN, AICDA, CREB1, ORAI3, NOB1, HNF1A,
TET2, BCL2A1, MSH2, PTPRJ, RNF34, OTX2, STUB1, ATF3, KMT2B, CCND3, MYD88, DPF2, USP6, JAZF1, IKBKE, IKBKB, ZHX1, CDC25A, CDK4, MIR206, PRKDC, IL1RAP, SUZ12, MIR210, FLOT1,
KAT5, BMP4, MECOM, RAN, PPP1R1B, RPTOR, MIR200C, SKIL, JUN, ILK, AGAP2, SMARCA2, KRAS, SRC, FAS, CRKL, SDC4, PRDM2, ELAVL1, IL11, NOX4, ZIC2, PRMT1, EPHB6, TGFBR2,
MIR365A, HOXB9, ZBTB33, USP19, USP39, CSNK2A1, CTNND1, MYCN, SRPK1, PDPK1, MAPK8, FLI1, PCNA, ERG, MIR23A, ORAI1, EFEMP1, PTP4A1, CCN3, BCOR, MIR93, MIR330, EGR1, SMAD3, RUNX3,
NCOA2, HIF1A, PKM, GATA1, MAPKAPK5, CYP27B1, PAX3, MIR19A, CDK6, PTPRT, MIR520G, SPOP, RAD51, TGFBR1, KAT6A, PTPN13, KCNK9, F2R, IGF1R, GIT1, MAPK3, PDZK1IP1, MIR7-1, MMP7, SPHK1,
TWIST1, ABCC4, FBP1, CD151, GJA1, MIR433, ZBTB16, MIR212, MLF1, CABYR, GRPR, FCGR2A, GAB1, SLC6A2, INPP4B, MIR18A, MEF2C, PAX5, HDAC6, RAPGEF1, GATA6, ARHGEF39, CARM1, KSR1, TSHR,
TJP1, CTCF, YES1, CSNK1E, LOX, MALAT1, GLI1, SIRT7, PDGFRB, NUAK1, SULF2, CBFA2T3, SWAP70, MUC13, DHCR24, ISG15, CUL4A, HSPA5, CAPNS1, CASP9, RHOA, TBK1, PRKCI, ID2, MIR222,
HIP1, FOS, LGMN, PSMD10, MIR184, MIR326, DROSHA, HMGB1, MIR218-1, NPM1, LEP, BMI1, PTPN1, YWHAQ, MAP2K3, EXOC8, FGF23, RPL5, MIR146B, NFE2L2, HINT1, MAPK1, MIR34C, MIR221, GALNT3,
LASP1, SEPTIN7, HMMR, SLC5A8, TET1, BAD, DNAJA3, QKI, RACK1, DCLK1, SYK, GIT2, ROCK1, PIK3CG, MIR146A, TPX2, SRSF3, MIR27A, PTBP1, VIM, BECN1, PAK4, SFPQ, PITX2, PLAU,
POU4F1, TRAF6, MET, H3-4, FOXP1, MIR106A, CDKN2A, ARHGEF2, USP18, MGLL, PTK7, YAP1, LCK, HLF, NCOA4, FBH1, SLC12A5, NSD3, NOTCH3, SPRY2, NFIB, OLFM4, PIP5K1C, SOX5, HDAC2,
MIR23B, MIR129-2, INHA, HRAS, MST1R, MIR204, DLG1, LOXL2, BARD1, CCND1, MIR125B2, SMO, ID1, NSD2, NOTCH1, RLN2, MIR7-2, RAF1, PRKD1, BMX, MIR133A1, SOX4, MITF, BIRC5, PBRM1,
BUB1, SMC3, GNA12, DLGAP5, SMARCA4, TACC1, RPS6KA6, PTPRZ1, MAP3K1, ADAM10, TAGLN2, ETS1, MLH1, AGO2, EIF4EBP1, HDGF, MIR99A, STAT5B, MAGEA4, PIK3CD, CDKN1B, SATB1, CAV1, KLF5, MPL,
MIR34A, JUNB, VMP1, OSM, EPHA2, SMAD4, PSRC1, BAIAP2L1, MIR425, MDM2, MIR27B, CCDC6, NFATC1, FGFR4, SOX2, IGFBP4, TSPYL2, NEDD8, BAX, GNAS, NFKB1, ESR1, FKBP8, BCL2, PHB1,
NOX1, PDIA3, MIR182, PIK3R1, GSK3A, MIR517C, SHC1, SNRPE, HSF1, LYL1, MUC5B, RARA, GLS, PRKCD, PRKAB1, PIWIL4, ACSF3, MIR127, TSC2, NR5A2, LEPR, ETV5, HNRNPA1, YBX1, EPCAM,
MIR22, PDCD4, RBM39, PPP3R1, CSK, LEF1, UHRF1, MIR139, CLU, FUBP1, NEDD9, BCL2L11, TMC8, LMO2, SMARCB1, GDF3, HNRNPD, ARTN, BRD7, EZH2, HAMP, DCUN1D1, SMARCE1, MIR502, KHDRBS3,
REST, BTK, GALR2, EEF1D, RRAD, TJP2, TFF3, ENG, TNK2, MUC15, MIR20A, PRKAR1A, MIR185, ATF2, SMAP1, BCR, PELP1, SERPINE2, MEPE, PTPN14, PAQR3, TBX3, PPP1R13B, CIBAR1, MIR199A1,
ADAMTS9, TEC, FLT3, GNAQ, YWHAZ, DCUN1D5, MIR31, PIK3CB, GNAI3, MST1, TP63, FUS, IRS2, RRM2, ECT2, NR0B1, KAT2B, KRT17, RHEB, AKAP13, PLCG1, MAGI1, MIR191, MMP9, NKX2-1,
ATOH1, MDC1, SNAI2, RASSF1, PLD1, EXOC2, ERRFI1, ADRM1, SOCS1, BCL9, SLC27A3, BCL3, IDH1, NUP98, METAP1D, DDR2, BCL6, CHI3L1, KIT, RNF20, PBX1, SUMO1, DACH1, CCN5, TLX1,
E2F8, MYB, MIR17HG, FOSL2, BRAF, BRD4, NACC1, FGL2, TACC2, CBL, NAA10, MIR214, MAP3K7, FGF7, EIF4H, SIRT1, ERBB2, RXRA, EPHA4, LYN, CYP1B1, MIR34B, FOXP3, BCL10, PAG1,
NME1, MDM4, CEACAM6, HSPA1A, IRS1, NUPR1, RELA, UBB, MCRS1, MIR126, PPP1CA, PAK5, GRHL2, TACC3, EGFR, STAT5A, SNX1, TMPOP2, LMCD1, CDC37, IGF2BP1, PLXNB1, IL3, SNAI3, EPAS1,
PPP1R26, CDK8, PMAIP1, PTP4A3, IGFBP3, TAF15, CD44, EGR2, GSK3B, SERPINB3, TFG, PRKCE, HSP90AA1, UBASH3B, STC2, TAL1, MAP3K8, FOXA1, DNAJC27, ALK, CDKN1C, PEG10, FOXO1, BRCA1, TYK2,
MIR145, KHDRBS1, MAGI3, RUVBL1, ZMYM2, TNS4, INCA1, SP1, PRDM1, SCRIB, SALL4, MCM7, TFF1, TARBP2, ERBB3, NHERF1, WWP1, CCKBR, MMP10, MYC, E2F5, MIR125A, FOSL1, CDC6, DAXX,
IFI16, EEF2, RET, PARP1, MLLT11, ANO1, PDE5A, LMNA, RAC1, EFNA1, MAP2K1, WNT1, UBE2M, CHST11, PIGU, JAK3, MIR372, RUNX1, TP53, CEBPB, SGK3, TERF2, MIR155, LRP6, AMOTL1,
ELAC2, HOTAIR, SMG1, TERT, MIR187, TLNRD1, USP17L2, DNMT3A, TP73, CDKN1A, ATM, CIP2A, BTRC, TAB1, ING5, VAV1, MIR196A2, RNF115, LILRB1, MAPK9, NEBL, BSG, PML, MTDH, MC1R,
CCNT1, DKK3, STMN1, NCOA3, PTPN11, LMX1A, KMT2A, CTNNB1, MAPK14, IGF2BP3, ROS1, NONO, LZTS1, GIPC1, PDZK1, GRM1, AURKB, BIRC2, EML4, TLR4, PDGFRA, PTTG1, PTPN3, GNA11, MAPK7,
PIN1, RB1, NCOR1, FOXM1, EPC2, MIR183, THRA, IGF2BP2, MCL1, MMP1, PIK3R2, DKK1, TCF3, PDLIM5, CDC73, VDR, SSX1, PTCH1, MYBL2, ACAP1, CHEK2
